ADRB2 (Homo sapiens): relations recorded in MSigDB transcription factor motif sets

ADRB2 has its expression controlled by ATF2; CEBPA; CEBPB; E4F1; HLF; HNF4A; LEF1; LHX3; NF1; NFIL3; PAX2; SOX5; SOX9; TCF3; ZEB1.